Organism: Mus musculus
Source: miEAA, miRTarBase mature

microRNAs (2):
mmu-miR-758-3p, mmu-miR-9-5p

microRNA set: Foxg1
